# neuromuscular junction development (GO:0007528)

Organism: Danio rerio
Source: FishEnrichr library GO Biological Process GeneRIF Predicted zscore
Set type: genes predicted for the term from their co-expression with genes already linked to it

Genes (83):
zbtb4, chd5, mapk8ip3, stmn4, lurap1, smad7, spns2, cplx2a, rnpc3, slc17a7a, c1qtnf4, myod1, elavl4, atf6, rhol, crhb, srgap2, twsg1a, klf2a, pth2, appb, pvalb7, npy, znf385c, trappc11,
dclk2a, dkk3a, arl6, slc4a4a, ruvbl2, gabrb2a, crb3a, kif1b, six1b, draxina, maptb, ubr3, arhgap1, mtbl, cntn1b, cacna1ab, gja1b, nphs1, ocrl, clstn1, gphna, s100b, lef1, ccdc136b, fbxo5,
gna13a, gmnn, galr2b, atp6v0cb, glra1, amh, atp6v1b2b, dmxl2, mstna, ccm2, epha4a, kiss2, sptan1, kif3a, en2a, map1b, synj1, mespaa, nsmaf, cacng2a, diras1a, scn8aa, nkx2.2a, mlc1, ppp3ca,
sox4b, tshz3b, rangrf, slc1a2b, ndrg4, olfm1a, ntrk3a, fez1
